Organism: Homo sapiens
Source: ChEA3 tissue library, cervix
Content: genes co-expressed with the factor in samples of this tissue

Co-expressed genes (300):
TDRD7, DTX3L, CMPK2, IFNL1, IFNL2, ZP4, IFNL3, RIGI, CSF2, DDX60, IL1A, MX1, IFIT5, IFIT1, RPS17P11, PARP9, IFIT3, STAT1, IFIH1, OASL, SDC4, HERC6, OAS2, CLTRN, PMAIP1,
IFIT2, MSMB, TNFAIP3, IFI44, SERPINA6, CXCL1, LCE3E, OR7H1P, ZNFX1, RNF19B, TMEM244, KRT16P4, C18orf63, IL24, FAM110C, PARP14, CXCL2, GPR31, IFNL3P1, DHX58, GMNC, KRTAP2-4, OR52K1, GS1-388B5.1, SLC25A6P5,
VPREB1, OAS3, CYP2J2, CXCL1P1, GBP7, TRIM53BP, RBM11, CXCL11, SAMD9, USP18, IFIT1B, AC097711.1, VEGFC, HERC5, BMAL2, PGLYRP2, MAP2K1P1, OR7E145P, RP11-93O17.1, ZNF670, KLF6, SNAI2, DEFB103A, N4BP1, DUSP10,
ARL14, MAST4, AC011816.1, EIF2AK2, RP11-651J20.1, NOCT, RP11-746P2.6, CXCL3, RBM22P12, RP11-193H5.2, TIPARP, NCOR1P2, RP11-83M16.1, DEFB103B, NR1H4, SLFN5, SP100, WNT9A, ACTN2, RAD1P2, OR2B11, AC114973.1, COXFA4P2, RP11-728L1.1, ADGRG5,
ETS1, RP4-620F22.3, RAB9AP4, SOX30, OR2L6P, SQOR, PCNPP3, B3GNT2P1, RP11-402P6.13, IRF6, RP11-429H5.1, RPLP0P11, TLDC2, CIR1P3, AP000889.1, TAAR3P, CBLC, INHBA, LAMB3, RNF43, RTL9, PPP1R15A, TNPO1P2, EEF1A1P8, XAGE1B,
RP11-346K17.3, CEACAM1, RNASE7, BTC, TH, IRF9, PHB1P11, NCR2, ST13P18, B4GALT5, NFKBIA, TAGLN2P1, CEACAMP9, RGS12, CSF3, CXCL8, THSD7B, PLAU, FBXO36P1, RP11-775E10.1, IMMP1LP2, SH2D5, C1orf116, AKR1B10P2, MAP4K4,
RP11-552J9.12, CTC-260E6.9, NPFFR2, IFI16, MACC1, ENKUR, ISCA1P1, RPS17P2, IL36G, IFNK, AQP7P2, GPRIN2, GPA33, CCL17, SNRPD2P1, ANXA3, APOL2, TMCC3, SLC25A5P2, RP11-1099M24.7, GUCA1C, SAMD9L, NRBF2P3, RAP2B, PDCD5P1,
RP11-163O19.10, NACAP7, RP11-665E10.1, ABC7-481722F1.1, PPP1R2C, MRPS21P1, ELOCP14, ELOCP7, HLA-DRB8, BOLA2P1, NDUFA5P12, RPL17P3, LRRIQ4, AC010492.2, PDCD6IPP1, MRPS33P2, RP11-305M3.2, REG1A, NRBF2P4, OR7E4P, AQP8, GUCA2A, PMS2P9, RPL12P25, ERC2,
TNS4, MX2, IL1RAPL2, RP3-525L6.2, HEPACAM2, SLC17A4, PKD2L1, RP13-228J13.6, RPL5P4, CAPN8, TP63, PPP4R4, ALOXE3, SEMA7A, PSORS1C1, LNX2, TLK2P1, RP11-402P6.12, APOA4, HMGCS2, IL2, NT5E, FGD6, MTND4LP30, RP3-437C15.1,
VN2R19P, CGB2, TASP1, ZNF726, ZDHHC4P1, APOL1, RNF152, ESM1, DPRXP4, PTPRN2, B3GNT5, M1AP, DDX60L, DYSF, CTB-60B18.15, CBX1P4, RP11-564P9.1, SETP5, RP4-641G12.3, DEFB4B, DNAJB5, BLZF1, LTA, RP11-621K7.1, ZNF697,
ADGRF4, DTHD1, IFNB1, COMMD8, CLDN1, LAIR2, GPR68, EHF, RP11-397E7.4, RP11-709A23.2, CDV3P1, RP11-3K16.1, LTB, ZBED2, PARP12, ZFP28, XIRP2, ZNF878, STAMBP, RP11-432B6.3, EFNB2, OR7E26P, FGF5, MAJIN, GALNT14,
MB21D2, SAMHD1, XDH, UBAP1, ZNF222, CYP24A1, COL22A1, CTD-2015H6.2, PALM2AKAP2, ZMAT1, SPRY2, BIK, SOX7, HTR1DP1, RP11-266E8.2, RP11-336N8.1, RPL23AP91, PTPRZ1, AC007395.4, ITGB6, SMN1, HNRNPCP1, PRDM9, TRAPPC6B, RBM46

Transcription factor: BATF2 (basic leucine zipper ATF-like transcription factor 2)
